Organism: Mus musculus (genes given as human orthologs)
Source: Harmonizome dataset Allen Brain Atlas Adult Mouse Brain Tissue Gene Expression Profiles
Set type: tissue
Association: gene-tissue associations by differential expression of gene across tissues
Measurement: gene expression by in situ hybridization

High expression (945):
ATP1B2, KRABD3, ACOT2, GRIA4, PREX2, RPTOR, LIN28A, MLPH, MAB21L4, PHC2, PIGG, PCBP4, CNTN6, FOXK2, CEP120, KMT2A, APPL2, IMPDH1, THAP12, CDC42BPA, EN2, FGF7, KCNN3, LATS2, IFT140,
GPR37L1, CDKN1B, LHPP, CBLL1, CEP126, HIPK2, MTCL1, LRIG1, MYBPC1, G6PD, NAT8B, PRSS57, UAP1L1, SFXN5, FAM78B, CASQ2, STRN3, B3GNT5, DIPK2A, PAQR6, ITPRIPL2, CADM3, TMBIM1, EHD2, RAPGEFL1,
DUSP10, GPR180, C1orf21, ZNF787, APH1B, POLR3K, DCUN1D5, CNR1, B3GALNT2, MAPKBP1, TMEM201, PPARGC1B, TBX3, CORO2B, THRAP3, KNDC1, SRD5A3, MRTFB, TMEM47, MAZ, SNRNP200, PIEZO1, DGKZ, RMDN3, ARHGAP5,
CCL3L3, RNF19B, HOPX, HK2, PDE5A, PCSK6, PI16, PEX13, TJP2, TSPAN11, PRKG1, GDF10, FOXP4, RICTOR, UBE2L3, LOC100507656, SVIL, DAO, ST8SIA5, GPR63, MRPL9, CALHM2, METRN, SLC41A3, LCAT,
ALPK2, CYTH3, RELA, KITLG, ARHGEF37, TEX261, FNIP2, HOMER3, CEP76, DIRAS2, PTPRZ1, PPP1R17, RPRD1B, SLC4A4, PCP2, RBL2, FAM107B, THEM4, XRCC1, BCAR1, JUP, MIA3, RDH11, SLC22A4, SLC1A6,
ARHGAP31, DPF3, RO60, TIMP4, NEUROD1, OR1L8, CERK, CHN2, HCN4, SPRY3, PTCHD4, MYORG, GRIK2, NR1I2, ZNF445, CXCL14, RCOR2, LGI4, DAP, PRPF38B, ETV1, ZNF780B, HBEGF, INTS11, CALU,
MTSS1, SYNDIG1, SMC3, FAM107A, LHX1, GAREM2, PIGK, PIM1, ARAP1, ORAI3, GNG13, RNF112, SLC9A3, PCDHAC2, CDH22, SFR1, TRPC3, RIMS2, HSD11B1, ATP2A3, ZDHHC14, PAXBP1, A2M, TMEM109, CCNK,
EDNRB, HERPUD2, SLC6A1, RELN, ZIC1, NWD1, AFF1, ARRB1, PLEKHD1, UBN2, SNRK, KHNYN, PPP6R2, KRT27, SYBU, TOMM40L, DRG2, NPAS3, CDC42EP4, PALM, DCK, PPFIA1, NREP, SESTD1, MMP24,
CRTAM, ACSBG1, SLC25A18, KIT, CNPPD1, CHERP, PTPRR, BTG1, SEPTIN2, ABLIM1, GRIN2C, CEP72, H4C16, INPP4A, PMM2, GLI1, MRGPRX4, GDPD1, VIM, SCRN1, CATSPER1, COXFA4L2, INPP5E, PSPC1, PIGS,
EFHB, HDAC8, VPS13B, PHACTR4, ASTN2, IER3, LAMTOR3, GRID2, IDE, KRT76, ELOVL2, INTS6, PDHX, GNA13, DIPK1B, SOX15, HEPACAM, SPTB, CUL3, TMEM94, PLXDC1, ZNF526, STK17B, YPEL2, PSD2,
MPP3, LRRFIP1, MTCH2, PDP2, EMC7, SLC20A2, GALNT13, KCNC1, KCNA6, CLDND1, POGK, KCNT1, GSAP, NEXN, HNRNPL, EXTL2, KCTD2, TST, TTLL5, ATXN7, DUSP5, THSD7A, EEF1AKMT1, UBASH3B, MRPS25,
GRM4, SLC35C1, ARHGAP26, PTPRM, SHANK3, CDK5RAP2, SLC35D1, UGGT2, WNT3, CELF4, PDCL, ODF2, DGKD, PTPN13, SLC25A40, FGD3, PATJ, ANO6, ERC1, PLEKHG2, PROK2, TREML1, NTN1, PPDPF, PITPNM1,
ITGB1BP1, GLDC, CEP295NL, VPS37D, TREH, ACKR1, WNK2, C20orf141, RRP1B, SYTL3, RFX4, EBF1, RGL3, CD248, DIDO1, EIF2AK2, HIF3A, PTPRA, ZNF394, PRDM16, TRIM10, GSKIP, PROP1, KHSRP, HES3,
MYBPC3, CBLN1, CCDC28B, STAC, MCC, RGS8, HOXA3, KATNB1, IPO5, SMG1, TSPAN15, MRPS15, PCGF2, PKP3, CBLN3, SMARCD2, SELENON, FAM117A, MLLT6, TSPAN31, PRAG1, DEGS1, PDE9A, BTBD3, LXN,
CHD7, GIT2, TMEM64, NAV2, MANBA, COX17, PALS2, ZNF775, SLC66A2, DNM3, HYLS1, STRIP2, ST3GAL2, SELENOS, ZNF687, ADAMTSL1, TMEM41A, PLPP6, THOC7, MIER1, SLC1A3, SMOX, HPCAL1, RMND5A, ALS2,
SLC7A10, PEPD, LURAP1, IL16, DIPK1C, SLC7A8, CDH18, ATN1, ARHGAP20, PCDHGC3, FAR2, RPS6KA1, OPN3, CDH15, ZBTB46, WFDC5, LRP8, KCNIP4, DDIT3, PHF3, CRHR1, PAGR1, SAT1, WIZ, HIPK3,
PHF8, MAN2A2, JMJD1C, RNH1, POLR1B, SYNE1, RUSC1, CALB2, EXPH5, P2RX4, PPM1B, SLC9A5, RXYLT1, FMOD, MTUS1, RNF43, PTPN9, NTM, MPEG1, SPSB1, SCN2B, EML5, CLCA4, NEUROD2, AGTRAP,
AKT2, LIN7A, FAAP100, UQCR10, TXLNB, ARFGAP1, ARFRP1, LUZP2, ASPH, ITCH, PAPPA2, EXOC6B, AQP4, GAB2, LAPTM4B, CNDP2, SEC61A1, LGR4, THOC2, MAX, SYNE2, VGLL3, PLP2, RAD9A, LRRC20,
ARAP2, WSCD2, HTR1B, PHACTR3, UBL7, PSEN2, PCDHGA9, KCNK10, PTPRC, CARD6, COL18A1, PTAR1, CABP4, PCDHGA8, CAMKK2, LALBA, CHML, POLE4, DUS3L, SRRM4, RAB43, SAXO5, SKI, SPECC1, MGAT2,
TOLLIP, PKD2L2, BRPF1, FOXO3, PCED1A, TUT4, TNC, TFCP2L1, PLA2G7, PIGC, MPZL1, PPP1R16B, CTHRC1, BOC, SRI, PYCR1, ST8SIA2, VWCE, SGMS1, CCNT2, DDX17, DOCK9, NYAP2, QRSL1, TLNRD1,
PWWP2A, ZNF219, RGMA, SPHKAP, ZNF799, DACH1, GIPC2, ATXN7L1, OR1S1, GOLGA7B, TMEM145, ABCG1, GLIPR1L2, CKAP4, TRIL, MYO10, SNAPC3, FRS2, HECTD4, CELSR1, HOXD1, PPT2, AIFM3, C1QTNF12, MIER3,
IGLON5, PLA2G2F, H1-0, PLA2G2E, TSPAN9, RAF1, HTRA1, IGFBP5, FZD1, GNAQ, KIF13A, BTBD1, ABCD3, IK, ZNF142, CYP4F12, ARL4C, CNOT4, GTPBP10, DNAJC3, MMP25, TEX2, TMEM89, SCFD1, ZIC2,
CSDC2, SIX2, COL5A1, TRIM29, PHF2, RPS6KB2, DCAF6, PSORS1C2, DYTN, SRL, MSI1, PLEKHO1, PHF5A, BRD10, C18orf32, RAB5B, NEURL1, TOB2, AUTS2, SHISA6, BCAR3, MYEF2, LINGO3, LRCH1, DPP6,
SRSF11, SRGAP2, GFM2, PCDHGA1, SERINC2, GM2A, INPP5A, WHRN, SULT6B1, TFF1, ITGA3, STK36, SAMD8, BCL6, CENPN, GPRC5C, LMNB2, DARS1, OPA3, PAX6, MALT1, PELP1, ZMIZ1, GOLPH3, PLEKHO2,
CHD8, TM2D2, PLPBP, WDR20, SLC35E4, MRPL49, CRKL, HERC3, ZNF608, MFSD12, ASRGL1, CNKSR3, PPP2R5B, CEP85, SRRT, NOBOX, PLTP, HCN1, PTPN22, ZFP36L1, EXOSC1, CA5B, TMX3, UNK, SEC31B,
TPST2, SCNM1, ZEB1, CHGB, ADPRHL1, FREM1, ARHGAP33, PHACTR2, NRG2, KCNIP1, TM6SF1, ERRFI1, SON, NFE2L3, PPTC7, GPR137C, PLXNB2, FOSL1, FRMPD4, C1orf198, STEAP2, CCNI, TAF1C, DYNLT1, GBF1,
MPIG6B, MEGF10, RAB34, LOC390937, ICMT, ADAM11, TIPE2, SPOP, MAST1, GFY, YIF1B, RIMS3, CREG1, TOP2B, THEMIS, KMT5A, NHSL1, HSPA14, ECE1, KCNK13, SYT12, SNX17, RAG2, PCDHGA3, PTPRB,
TMEM204, RADIL, RUNDC3B, ATL2, PUM2, PARP6, RGS5, COMMD2, PIGT, ANXA6, LSMEM1, INPP5J, AP1AR, LFNG, DTX1, SNED1, CASR, SCNN1B, ZRANB1, LRRK1, CIZ1, TRIOBP, CDK17, PORCN, JRKL,
CDIN1, LIPN, CCNDBP1, ZBTB7B, CYP26B1, CTBP2, GRM1, MESP2, PCDHB8, PCDHGA5, HTRA3, TMEM132A, NFIC, PRMT2IP, TMEM135, TTLL4, RORA, TAF9B, RAB5IF, SLC24A4, GOPC, ZNF385A, PRIMPOL, SUN1, TLCD3B,
FBXO24, BATF2, C20orf173, ATP13A3, LHX9, PVALB, COL5A3, CNBP, ELAVL3, RABEP1, STAP2, FURIN, ARHGEF26, SALL2, ORAI2, PIK3CA, RAB3D, FSHR, SLAIN2, LHX5, PAX2, AKT1S1, GPC6, AIG1, CLEC16A,
CA4, NT5M, ELOVL4, PCDHGB4, DVL3, FGF14, PC, SAP130, DBNDD2, FBXL3, USP6NL, NUMA1, CCDC137, RHOD, BZW2, TMEM33, ZNF32, TCF20, CD70, PCDHGA6, ZNF3, DMRTC2, OPTC, GAL3ST3, VMAC,
MS4A1, CDK16, CCDC88A, FOXA2, ITFG2, PLXDC2, IFNGR2, GOLIM4, RAB21, CCDC90B, GPD1, FRRS1L, FXR2, ZNF717, AMT, PPP6R1, PCDHGA2, TFAP2B, MGAT5, PLCB3, RIMS1, CCL13, RNF182, HUNK, HNRNPLL,
HEATR5A, NECTIN1, TLE3, AMER3, RYR1, INCENP, IFTAP, GID4, INTU, ITGA2, ID4, SMARCC2, ELOVL6, ITGA6, TCP11X2, DNER, SLC2A1, TMEM80, PIK3R3, MARCHF4, SHPRH, COL27A1, MOB4, HEG1, NUMB,
LRRC63, ZNF266, TBC1D4, PCDHGB2, RPRD2, SNX19, DNALI1, EPS8L3, FAM20A, CLMN, UPF1, CFL1, KLF3, FAF2, CXCR1, SYVN1, CDKN1A, TIGD5, CDON, PNPLA3, ELF3, NALF1, TMF1, INPP5B, ZBTB44,
TRIM3, KCNG4, MRGPRG, LY75, TUBGCP4, ACAD8, DBI, KCTD12, PEX10, BMPR1A, PCDHGA4, SAYSD1, ABHD3, TPRKB, SKIC3, ZNF346, SFXN4, TUFM, FABP2, LIMS2, DNAH6, SIL1, CNPY1, HYKK, NAAA,
PFKFB4, TCHHL1, FAM167A, ZNF777, FNBP1, MXRA8, NEK2, SVEP1, GJA1, MITF, KLHL9, PDE1C, CDC42EP1, HCN3, SUZ12, IGF1R, HMGCL, PHGDH, DEF8, KY, LRRC71, MTMR4, VASN, PATL1, CITED2,
PDE6H, MRPL53, BDKRB1, PCDHGA10, RTEL1, UNC5C, DNMT1, DOCK11, ID2, HHEX, CDCP1, IFT57, CLCN7, RPH3A, GAPT, DPY19L3, BIRC2, PXN, MAPKAPK2, MFAP3L, TMEM179B, DGCR2, ZMAT3, INSYN1, ZNF865,
SLCO5A1, CKMT2, PES1, ZNF521, VAPA, PLCH2, PCDHGB6, RASEF, CFAP300, KYAT1, FAAP24, SEC14L2, AGFG2, BICDL1, NPR1, DACT1, HOXC13, MFRP, BICRA, GABPB2

Low expression (642):
RALGPS2, KISS1, SFXN2, ADRB1, NARS2, TSPAN10, MACIR, COMT, SH3GL3, NLE1, N4BP2L1, TERF1, MTIF2, DCXR, CATSPERZ, TIPIN, BCL2L2, ANKRD17, TSLIG3C, RCC1, GABRR1, LANCL2, TXNRD2, MRNIP, CALCRL,
XPO7, ATL1, AURKC, PGM2, RPS15, PTPN11, UNC119, LRRC25, LMBR1, PHKA2, FOXM1, CDRT4, XXYLT1, NANS, THOC3, MYPN, YBEY, ZNF524, LTO1, TFPT, PAK3, GRPR, ATXN7L3B, MBL2, NDUFS6,
CDC42EP2, LIME1, NUDT15, UHRF1, B3GALNT1, STRIP1, PLA2G6, GPR61, CHEK1, FABP5, NOL3, TANGO2, PCGF6, DHX30, EXOSC2, DDI2, ZNF189, FLJ22184, FBXO32, ASPDH, BEND7, KISS1R, CARD11, TUBA1B, RIOK2,
CD2BP2, CXCL13, DUSP19, POLR1H, AGBL4, ADCK1, MED7, MATCAP2, WDR47, PPFIA3, ARPC1B, SLC1A1, MRGPRD, MC4R, UBL4B, LMBRD1, ASPHD2, PRPF38A, ARR3, FSCN2, DPP4, FUCA2, NR0B1, SSH3, OR2T8,
HSD17B13, CYP8B1, ARHGAP19, TBC1D14, TRAPPC6B, ASH1L, PRF1, DEDD, PRDM1, DNAJC13, ARPC1A, ASXL3, RIOK3, RAB27B, DR1, PTH2R, OR8H1, HTR2A, EIPR1, WNT11, DNAJC8, PPP1R12A, EVI2B, NSUN2, PSMA7,
XPO1, SPEG, MYL6B, GCLC, NUDT1, ENAH, TMEM125, MTAP, NVL, IL20RB, KLK9, PRICKLE2, DUSP26, FDFT1, SIDT1, GGA2, CSNK1E, C1orf54, RPS19, SLC22A1, IL18R1, REXO2, MYH11, KLHL21, HSP90AB1,
AMACR, MAGEB16, DENND4A, SWI5, PKN1, TRPC6, AKAP1, KLHL5, RFC4, SART1, CARM1, CAAP1, VPS37C, SYN1, MEMO1, IL18BP, FTSJ3, ZFYVE19, HOOK2, UGT1A3, METTL22, RBM6, CCDC32, POU2F2, VSNL1,
F8, NDUFB9, MPO, MLLT11, SNAPC5, GTSF1, PDE1A, CREM, WDR4, MAGI3, CRTAC1, PLK4, PEX3, APLP1, ADGRG2, AASDHPPT, TXNDC5, ACOT12, DRC3, SPDEF, CMTR1, BARD1, LINS1, SRPX, ADCK5,
PDLIM1, ARL5A, IL27RA, NUDC, ACTL6B, ADD1, SMURF1, KCNT2, EXTL1, TBC1D10B, FAM241B, SERPINB13, TIMM50, GNL1, RBM19, SEC61A2, YME1L1, HOMER2, ARMC12, RPS23, RALYL, DSG1, PTF1A, EPM2AIP1, DACT2,
RIMBP2, ACP2, NMT1, TP53INP1, N4BP2L2, SAP18, HK1, ARHGDIA, FBXO45, NOL12, CFAP77, ARF5, STMN1, LOC102723545, PLD3, GSTM3, ZNF410, RGS4, GPC1, NUDT16, PCNA, BMP4, CD300LB, SASS6, CASP4,
ARHGAP45, CAPN6, EZH1, TSHR, COX7A2, PPIF, LINGO1, CLCF1, MYH4, CDC14B, OR4Q3, ARHGEF25, BMAL2, PDLIM7, RPL5, KCNMB3, YPEL3, ENTPD5, ZFP64, NKAPD1, CNNM3, CCN4, CCDC28A, RAB9A, TWSG1,
SNAPC1, MTERF2, FANCL, TOR1AIP1, RPL23, SSBP4, NECTIN3, LEF1, RABEPK, ASCC2, PFN2, HS6ST3, RRP7A, ZSWIM6, GPR68, AK5, KDM4B, DDX39A, TSEN34, C3orf52, BSCL2, PPIA, MARCKSL1, HACE1, GNG2,
HNRNPD, IL4, DYNLL1, RPS28, CHCHD6, NEIL2, CACNB1, OMA1, COG2, RPS21, CDC14A, UBE2E3, TMEM179, ALK, SLF1, GFPT2, AHRR, PIP4K2A, CPA4, MRM2, EIF3C, CCDC81, RASSF7, CD5, SH3BP5L,
NECAB1, PHF23, CCDC184, CYB5B, SPATA31F1, NOP16, SLC17A8, STXBP6, GALNT16, RAB27A, MTMR6, CYP51A1, TAF9, WDR74, POLR2C, CDH8, NHLH1, EID3, ATP11B, RCCD1, DUS1L, CSMD1, BTRC, DOK5, ANAPC4,
TRO, SLITRK6, ATG4A, ALDH1B1, WDR1, POLR2K, HINT2, CWC25, CDO1, ADD2, CCN5, PAH, MS4A6A, CLEC12A, SHTN1, KTI12, WDR41, DMTN, REG4, RNF183, KCNV2, IL1A, ALX3, FEN1, ZSCAN20,
UCHL1, NUDCD3, PRKAR1B, CCL4, BID, SLC13A1, BNIP3, CHRM3, RBSN, LTA4H, PLGRKT, COX7A2L, ARFIP2, CACNA1H, CCL21, INSYN2A, BAG2, MFAP2, NTPCR, GABRB3, POC1A, MTERF4, NUCB2, FMO2, AP2M1,
SIRT3, HOXA4, TUBB2A, SNX11, ARF6, GRHPR, SMC5, DNAJB9, SLC22A17, GALNS, ABCB10, EEIG1, KHK, THBS3, ANKRD10, ABHD17C, PNMA2, MMACHC, FAM110A, TRRAP, CEP63, SLC6A7, BNIP3L, DENND1C, PITHD1,
HEATR1, UNC45A, GRIPAP1, EGF, SULF2, BEND5, ARHGAP4, CD200R1, NT5DC2, EXOSC7, SERPINI2, GNA14, HRAS, ARPC5, INTS10, RERG, ZFP42, MYL6, GBX2, PPARA, HERC2, TUBG2, CD3E, SLCO1A2, GDF5,
AP2S1, PAFAH1B2, CCNB3, GRIN2B, CRK, FAM171B, RPS6KA4, MAP1S, GTF3C5, PLD4, HBS1L, MAP3K10, CYP3A5, GIMAP8, IRX3, WNT2, GET3, CUTC, HGFAC, GNE, AFG1L, FBXO22, WEE2, FRAT1, C14orf180,
TOX3, NOL6, BAMBI, TASP1, GABRB1, TCEA2, THAP4, EVC, C1QTNF6, AURKA, TRPC5, TSPO2, CEP250, USP37, ASCL2, FTO, UGT2A1, AMFR, CST6, AADAC, ZXDC, ALDH3A1, MATN4, CARF, TCTN3,
TLX1, ECSCR, IGF2BP1, RALBP1, ASIC4, ANKRD11, EPHA4, TCAF1, VPS28, DMXL2, FAM120C, ROBO1, COX15, KANSL2, SNTG1, PADI6, DYNC1LI1, NXNL1, CTNNBIP1, ANKRD46, MEST, TESMIN, NME3, MRTO4, ZNF366,
TMEM175, KRT23, DKK3, ST7, CMSS1, CAMKK1, PDE4A, CLTA, LRRC45, GABRA3, ZBTB34, HSF2BP, NR2C1, IL27, MIOX, TMEFF1, LEPROT, SUMO1, ATP6V0C, PNMT, HNF4A, SLX4, AMOTL1, CEP170B, FAR1,
ADAM20, TREX1, CNOT10, PFKL, DBNL, SLIT3, FCER2, NDUFC2, MYCBP2, NRP1, VKORC1L1, ERH, NATD1, ELFN1, HCRTR2, VILL, TEX10, FTCD, CHST9, MNS1, TWF2, ERLIN1, B4GALT3, USP1, L2HGDH,
GUCY2C, SERPINA10, HCAR1, DHX57, PCDH10, PLEKHA1, METTL27, ARID3B, DLX6, MYOCD, PRELID1, RAPSN, CHMP1A, SCOC, TCP1, SLX9, NIPAL3, PPP1R35, MRPL32, RAPGEF6, RAD54L, SPATA16, PWP1, GADL1, TOMM20,
TMEM87A, KCNK9, APC, BNIP2, CSTF2, NEO1, DNTTIP1, SGSM1, GPS2, RTN3, EIF3I, AGPAT4, VPS53, PCYOX1, SHROOM1, TMEM131L, PAM, CENPB, CHAF1B, LRP3, CAPN7, RSPH4A, ROGDI, VPS54, CHKA,
CHIC2, PPM1E, TBC1D24, GPX6, GPRASP3, JMY, CNGA1, ULK3, TRPC4AP, AKAP10, MRM3, ATP12A, ACO1, PALS1, FABP3, KIAA0319, FBF1

Gene set: molecular layer of CbVCx
